Organism: Homo sapiens
Source: Harmonizome
Disease- or phenotype-causing gene mutations for heritable human diseases or phenotypes curated from biomedical publications

## severe combined immunodeficiency, t-cell negative, b-cell/natural killer cell-positive type
Genes: IL7R

## cortisone reductase deficiency 1
Genes: H6PD

## filippi syndrome
Genes: CKAP2L

## congenital disorder of glycosylation, type iil
Genes: COG6

## hemolytic anemia due to glutathione synthetase deficiency
Genes: GSS

## amyotrophic lateral sclerosis 18
A type of ALS caused_by mutation located_in PFN1 gene located_in chromosome 17. (Human Disease Ontology, DOID_0060209)
Genes: PFN1

## {inflammatory bowel disease 3}
Genes: IBD3

## {neuroblastoma, susceptibility to, 3}
Genes: ALK

## hypophosphatasia, childhood
Genes: ALPL

## [blood group, duffy system]
Genes: ACKR1

## {autism susceptibility 6}
Genes: AUTS6

## [blood group, ok]
Genes: BSG

## {asperger syndrome susceptibility 2}
Genes: ASPG2

## deafness, autosomal recessive 62
Genes: DFNB62

## hypomagnesemia 5, renal, with ocular involvement
Genes: CLDN19

## renal tubular dysgenesis
A developmental defect characterized by absence or poor development of proximal renal tubules. (Human Phenotype Ontology, HP_0008660)
Genes: ACE, AGT, AGTR1, REN

## germ cell tumors
Genes: KIT

## chromosome 7q11.23 duplication syndrome
Genes: DUP7Q11.23

## cornea plana congenita, recessive
Genes: KERA

## hypogonadotropic hypogonadism 2 with or without anosmia
Genes: FGFR1

## specific language impairment qtl, 3
Genes: SLI3

## hypophosphatemic rickets, x-linked dominant
A metal metabolism disorder that results from the inactivation of hormone-like substances (phosphatonins) that promote phosphate excretion which has_material_basis_in a X-linked mutation in the PHEX gene. (Human Disease Ontology, DOID_0050445)
Genes: PHEX

## combined oxidative phosphorylation deficiency 20
Genes: VARS2

## epilepsy, rolandic, with paroxysmal exercise-induced dystonia and writer's cramp
Genes: TBC1D24

## hypophosphatemic rickets and hyperparathyroidism
Genes: HPRHP

## congenital disorder of glycosylation, type id
Genes: ALG3

## alopecia-mental retardation syndrome 2
Genes: APMR2

## hepatocellular carcinoma, somatic
Genes: AXIN1, CASP8, CTNNB1, IGF2R, PIK3CA

## microphthalmia, syndromic 12
Genes: RARB

## obesity with impaired prohormone processing
Genes: PCSK1


Collection: OMIM Gene-Disease Associations
